GO term: fumarate metabolic process
Species: Caenorhabditis elegans
Database: Gene Ontology annotations
Description: The chemical reactions and pathways involving fumarate, the anion of trans-1,2-ethenedicarboxylic acid, the diastereoisomer of maleate. It is a key intermediate in metabolism and is formed in the TCA cycle from succinate and converted into malate.
Identifier: GO:0006106
Synonyms: fumarate metabolism
Parent terms: is a dicarboxylic acid metabolic process
Aspect: biological process
Evidence codes: IBA biological aspect of ancestor; IEA electronic annotation

Genes annotated directly (1):
- fum-1 (putative fumarate hydratase, mitochondrial): involved in, IEA; IBA
